Organism: Homo sapiens
Source: Probes & Drugs

Targets (7):
- BRD2 (bromodomain containing 2): biochemical pActivity 6.19
- BRD3 (bromodomain containing 3): biochemical pActivity 6.67
- BRD4 (bromodomain containing 4): biochemical pActivity 6.5
- BRDT (bromodomain testis associated): biochemical pActivity 6.25
- BRPF1 (bromodomain and PHD finger containing 1): biochemical pActivity 5.61; cellular pActivity 4.7
- BRWD1 (bromodomain and WD repeat domain containing 1): biochemical pActivity 4.82
- TAF1 (TATA-box binding protein associated factor 1): biochemical pActivity 4.84

Compound: PD128136
